# Vitamin A Deficiency

Organism: Homo sapiens
Source: Harmonizome dataset DisGeNET Gene-Disease Associations
Set type: disease
Association: gene-disease associations curated from genetic association studies
Measurement: genetic association by data aggregation from genome-wide association and other genetic association studies

Genes (50):
- ABCB11 (ATP binding cassette subfamily B member 11)
- ABCC11 (ATP binding cassette subfamily C member 11)
- ABCC8 (ATP binding cassette subfamily C member 8)
- ADAM10 (ADAM metallopeptidase domain 10)
- ADCYAP1 (adenylate cyclase activating polypeptide 1)
- ALDH1A2 (aldehyde dehydrogenase 1 family member A2)
- APP (amyloid beta precursor protein)
- BCO1 (beta-carotene oxygenase 1)
- BCO2 (beta-carotene oxygenase 2)
- BDNF (brain derived neurotrophic factor)
- BMP4 (bone morphogenetic protein 4)
- CD14 (CD14 molecule)
- CHD7 (chromodomain helicase DNA binding protein 7)
- CRP (C-reactive protein)
- CYBRD1 (cytochrome b reductase 1)
- CYP26A1 (cytochrome P450 family 26 subfamily A member 1)
- DGAT1 (diacylglycerol O-acyltransferase 1)
- FOXO4 (forkhead box O4)
- FOXP3 (forkhead box P3)
- G6PD (glucose-6-phosphate dehydrogenase)
- HAMP (hepcidin antimicrobial peptide)
- HSD11B1 (hydroxysteroid 11-beta dehydrogenase 1)
- IKBKG (inhibitor of nuclear factor kappa B kinase regulatory subunit gamma)
- IL1B (interleukin 1 beta)
- IREB2 (iron responsive element binding protein 2)
- LRAT (lecithin retinol acyltransferase)
- LYZ (lysozyme)
- NDUFA2 (NADH:ubiquinone oxidoreductase subunit A2)
- PARP1 (poly(ADP-ribose) polymerase 1)
- PIK3CA (phosphatidylinositol-4,5-bisphosphate 3-kinase catalytic subunit alpha)
- PIK3CB (phosphatidylinositol-4,5-bisphosphate 3-kinase catalytic subunit beta)
- PIK3CD (phosphatidylinositol-4,5-bisphosphate 3-kinase catalytic subunit delta)
- PIK3CG (phosphatidylinositol-4,5-bisphosphate 3-kinase catalytic subunit gamma)
- PVALB (parvalbumin)
- RARA (retinoic acid receptor alpha)
- RBP4 (retinol binding protein 4)
- RDH11 (retinol dehydrogenase 11)
- RXRA (retinoid X receptor alpha)
- S100A8 (S100 calcium binding protein A8)
- SCD (stearoyl-CoA desaturase)
- SLC40A1 (solute carrier family 40 member 1)
- SOX9 (SRY-box transcription factor 9)
- ST13 (ST13 Hsp70 interacting protein)
- STRA8 (stimulated by retinoic acid 8)
- TFRC (transferrin receptor)
- TGM1 (transglutaminase 1)
- TNFRSF17 (TNF receptor superfamily member 17)
- TYR (tyrosinase)
- VCAM1 (vascular cell adhesion molecule 1)
- XPR1 (xenotropic and polytropic retrovirus receptor 1)

Link: https://www.disgenet.org/browser/0/1/0/C0042842
